Organism: Mus musculus
Source: Alliance of Genome Resources curated wild-type expression
Aspect: anatomical structure

Genes expressed here (5):
- Hoxd10 (homeobox D10): (TS22, RT-PCR) PMID:10211882; (TS23, RT-PCR) PMID:10211882; 3 more
- Hoxd11 (homeobox D11): (TS26, RT-PCR) PMID:10211882; (TS25, RT-PCR) PMID:10211882; 3 more
- Hoxd12 (homeobox D12): (TS25, RT-PCR) PMID:10211882; (TS26, RT-PCR) PMID:10211882; 3 more
- Hoxd13 (homeobox D13): (TS26, RT-PCR) PMID:10211882; (TS24, RT-PCR) PMID:10211882; 3 more
- Hoxd9 (homeobox D9): (TS22, RT-PCR) PMID:10211882

Structure: ankle joint
Identifier: EMAPA:35126
Parent terms: is a hindlimb joint; part of ankle
